estradiol
Homo sapiens, Harmonizome dataset Phosphosite Textmining Biological Term Annotations

A 3-hydroxy steroid that is estra-1,3,5(10)-triene substituted by hydroxy groups at positions 3 and 17. (Chemical Entities of Biological Interest Ontology, CHEBI_23965)

Set type: biological term
Association: protein-biological term associations by occurrence of biological term in abstracts of publications describing phosphosite on protein
Measurement: association by text-mining

Genes (71):
ABCC1, ACACA, AKT1, AKT2, AR, BAD, BCL2L1, BRCA1, CAMK2A, CCND1, CDK1, CDKN1B, CFL1, CHEK1, CYP19A1, DAB2, DUSP1, EGFR, ERBB2, ESR1, ESR2, EZR, FOXO1, GRIA1, GSK3B,
H3-3A, H3C1, IRS1, LIMK1, MAP3K11, MAPK1, MAPK14, MAPK3, MAPK9, MAPT, MSN, NCOA3, NFKBIA, NOS3, NTRK2, PDPK1, PELP1, POLR2A, POU1F1, PPP2CA, PRKAA1, PRKAA2, PRKCA, PRKCB, PRKCD,
PRKCE, PRKCI, PRKCQ, PRKCZ, PTEN, RAF1, RPS6KA1, RPS6KB1, SRC, STAT1, STAT3, STAT5B, STMN1, SYN1, TOPBP1, TP53, TRPV1, UGT1A10, UGT1A7, UGT2B7, WWOX
